microRNA set: keratin filament
Species: Homo sapiens
Database: miEAA, miRPathDB GO Cellular component mature

microRNAs (1):
- hsa-miR-335-5p
